microRNA set: intracellular sterol transport (GO:0032366)
Species: Homo sapiens
Database: miEAA, GO Annotations indirect mature

microRNAs (60):
- hsa-miR-93-5p
- hsa-miR-4640-5p
- hsa-miR-6083
- hsa-miR-519d-3p
- hsa-miR-4742-3p
- hsa-miR-190a-3p
- hsa-miR-8076
- hsa-miR-92b-3p
- hsa-miR-548az-3p
- hsa-miR-6792-3p
- hsa-miR-92a-3p
- hsa-miR-4726-5p
- hsa-miR-601
- hsa-miR-20b-5p
- hsa-miR-99a-3p
- hsa-miR-3200-5p
- hsa-miR-1277-5p
- hsa-miR-106b-5p
- hsa-miR-6881-3p
- hsa-miR-32-5p
- hsa-miR-1227-5p
- hsa-miR-6165
- hsa-miR-5582-3p
- hsa-miR-877-3p
- hsa-miR-6845-5p
- hsa-miR-20a-5p
- hsa-miR-4691-5p
- hsa-miR-6515-3p
- hsa-miR-548ar-3p
- hsa-miR-4786-5p
- hsa-miR-4682
- hsa-miR-1236-3p
- hsa-miR-1238-3p
- hsa-miR-7110-3p
- hsa-miR-2116-3p
- hsa-miR-4279
- hsa-miR-17-5p
- hsa-miR-4424
- hsa-miR-2861
- hsa-miR-6873-3p
- hsa-miR-128-2-5p
- hsa-miR-6749-3p
- hsa-miR-130b-3p
- hsa-miR-6817-3p
- hsa-miR-4778-5p
- hsa-miR-5011-5p
- hsa-miR-2278
- hsa-miR-128-1-5p
- hsa-miR-548e-3p
- hsa-miR-670-3p
- hsa-miR-7-5p
- hsa-miR-6501-3p
- hsa-miR-548a-3p
- hsa-miR-99b-3p
- hsa-miR-181a-2-3p
- hsa-miR-4436b-5p
- hsa-miR-548f-3p
- hsa-miR-6762-5p
- hsa-miR-6509-3p
- hsa-miR-3686
